Organism: Drosophila melanogaster
Source: FlyBase gene groups

Members (3):
- Spg7 (Paraplegin)
- YME1L (YME1 like ATPase)
- Afg3l2 (AFG3 like matrix AAA peptidase subunit 2)

Gene group: Atp-dependent metalloendopeptidases (M41P)
Identifier: FBgg0001415
Parent terms: subgroup of Metallopeptidases (MPEPT)
